Organism: Rattus norvegicus
Source: miEAA, miRWalk GO mature

microRNAs (7):
rno-miR-132-3p, rno-miR-292-5p, rno-miR-125a-5p, rno-miR-290, rno-miR-664-3p, rno-miR-338-3p, rno-miR-29b-3p

microRNA set: GO0030574 collagen catabolic process
